Gene list: MP_ABNORMAL_THYROID_HORMONE_LEVEL
Species: Mus musculus
Database: MSigDB 2026.2.Mm, Mammalian Phenotype Ontology
Description: aberrant concentration of any of the hormones secreted by the thyroid gland
Exact source: MP:0005468

Members (70):
- Trhr (thyrotropin releasing hormone receptor)
- Foxe1 (forkhead box E1)
- Pou1f1 (POU domain, class 1, transcription factor 1)
- Dhx33 (DEAH-box helicase 33)
- Slco1c1 (solute carrier organic anion transporter family, member 1c1)
- Sirt1 (sirtuin 1)
- Pdyn (prodynorphin)
- Cand2 (cullin associated and neddylation dissociated 2 (putative))
- Duox2 (dual oxidase 2)
- Akt1 (Akt serine/threonine kinase 1)
- Ghr (growth hormone receptor)
- Runx2 (runt related transcription factor 2)
- Frk (fyn-related kinase)
- Pomc (pro-opiomelanocortin-alpha)
- Oat (ornithine aminotransferase)
- Dio2 (deiodinase, iodothyronine, type II)
- Gdap2 (ganglioside-induced differentiation-associated-protein 2)
- Gt(ROSA)26Sor (gene trap ROSA 26, Philippe Soriano)
- B4galt1 (UDP-Gal:betaGlcNAc beta 1,4- galactosyltransferase, polypeptide 1)
- Agrp (agouti related neuropeptide)
- Med1 (mediator complex subunit 1)
- Duoxa2 (dual oxidase maturation factor 2)
- Slc5a5 (solute carrier family 5 (sodium iodide symporter), member 5)
- Slc30a10 (solute carrier family 30, member 10)
- Dio1 (deiodinase, iodothyronine, type I)
- Tpst2 (protein-tyrosine sulfotransferase 2)
- Ucp1 (uncoupling protein 1 (mitochondrial, proton carrier))
- Ctsl (cathepsin L)
- Ctsb (cathepsin B)
- Itprid2 (ITPR interacting domain containing 2)
- 4931414P19Rik (RIKEN cDNA 4931414P19 gene)
- Mlec (malectin)
- Gcnt4 (glucosaminyl (N-acetyl) transferase 4, core 2 (beta-1,6-N-acetylglucosaminyltransferase))
- Ttr (transthyretin)
- Ap1g1 (adaptor protein complex AP-1, gamma 1 subunit)
- Thrb (thyroid hormone receptor beta)
- Ncf2 (neutrophil cytosolic factor 2)
- Camsap3 (calmodulin regulated spectrin-associated protein family, member 3)
- Nr1i3 (nuclear receptor subfamily 1, group I, member 3)
- Arrdc3 (arrestin domain containing 3)
- Tg (thyroglobulin)
- Pnpla7 (patatin-like phospholipase domain containing 7)
- Igsf1 (immunoglobulin superfamily, member 1)
- Hpn (hepsin)
- Dio3 (deiodinase, iodothyronine type III)
- Vipr2 (vasoactive intestinal peptide receptor 2)
- Thra (thyroid hormone receptor alpha)
- Prlr (prolactin receptor)
- Ccdc6 (coiled-coil domain containing 6)
- Zmynd11 (zinc finger, MYND domain containing 11)
- Pax8 (paired box 8)
- Edn2 (endothelin 2)
- Lhx3 (LIM homeobox protein 3)
- Ddx42 (DEAD box helicase 42)
- Smpd3 (sphingomyelin phosphodiesterase 3, neutral)
- Ggt1 (gamma-glutamyltransferase 1)
- Mchr1 (melanin-concentrating hormone receptor 1)
- Trh (thyrotropin releasing hormone)
- Tshr (thyroid stimulating hormone receptor)
- Cpe (carboxypeptidase E)
- Gpd2 (glycerol phosphate dehydrogenase 2, mitochondrial)
- Vgf (VGF nerve growth factor inducible)
- Skida1 (SKI/DACH domain containing 1)
- Ncor1 (nuclear receptor co-repressor 1)
- Cxcr2 (C-X-C motif chemokine receptor 2)
- Slc26a7 (solute carrier family 26, member 7)
- Ncoa1 (nuclear receptor coactivator 1)
- Slc16a2 (solute carrier family 16 (monocarboxylic acid transporters), member 2)
- Crym (crystallin, mu)
- Ahcyl1 (S-adenosylhomocysteine hydrolase-like 1)
